microRNA set: Sik1
Species: Mus musculus
Database: miEAA, NPInter mature

microRNAs (26):
mmu-miR-195a-5p, mmu-miR-92a-3p, mmu-miR-6353, mmu-miR-770-3p, mmu-miR-25-3p, mmu-miR-6419, mmu-miR-367-3p, mmu-miR-195b, mmu-miR-15a-3p, mmu-miR-203-3p, mmu-miR-1907, mmu-miR-669h-3p, mmu-miR-32-5p, mmu-miR-3072-3p, mmu-miR-92b-3p, mmu-miR-1906, mmu-miR-503-3p, mmu-miR-363-3p, mmu-miR-15b-3p, mmu-miR-504-5p, mmu-miR-705, mmu-miR-497a-5p, mmu-miR-669k-3p, mmu-miR-322-3p, mmu-miR-6342,
mmu-miR-16-1-3p
